HMGA2-AS1 (HMGA2 antisense RNA 1)
Homo sapiens, LncTarD

Positively regulated targets (1):
- HMGA2 (high mobility group AT-hook 2): Pancreatic cancer, cell migration(+); PMID 32010621
